Transcription factor: GRHL2 (grainyhead like transcription factor 2)
Species: Homo sapiens
Database: ChEA3 tissue library, hematopoietic
Content: genes co-expressed with the factor in samples of this tissue

Co-expressed genes (300):
AC008072.1, STEAP2, ZC3H11D, PCDHA10, RP11-307A17.2, GPX2, TRPM8, CFAP54, HSD3BP1, SPOCD1, LINC02210, AMELX, RPL7P16, MUC21, MED15P6, AR, CPNE4, KLHL33, ADAM2, ARFGEF3, TSPAN1, RP11-689E3.2, TRUB2, ARHGAP29, CRX,
ECHDC2, GJC1, RP11-10O17.1, ZNF556, SOWAHA, USP9YP6, EXOSC3, TNFRSF9, CROCCP3, MMP21, TSPAN8, STEAP1, CTD-2521M24.4, CDKL5, GPR157, RP1-27C22.1, CFAP69, FAM9C, CWH43, IFT22, FOLH1, SLC19A3, RP11-64K7.1, RPS20P22, RP5-1173P7.1,
ESRP1, RP11-22B10.3, GPR19, ETF1P2, HMGN2P46, KLK4, MTCO1P1, AC016712.1, COBLL1, KLK2, AMN1, RPAP2, AP002962.1, NPNT, HPRT1P3, TGFB2, SLC30A4, PRELID3BP8, WDPCP, HES2, MICOS10P4, PATJ, ADAM7, CCDC125, DMXL1,
CPA4, KLK3, CIMIP5, RP11-104H15.12, NME7, TTC6, ST6GALNAC5, PGAM1P13, SLC13A4, SRD5A1, CCDC169, ADAM32, KIAA1328, RP4-666O22.3, MIPOL1, TNFRSF19, RPS15AP34, MTND1P27, IGHVII-30-43, UGT1A3, RP11-810K23.7, GABRB2, FAM90A27P, KCTD1, FOXA1,
FAM153B, TIPE3, FAM177A1, PCDHA13, UBE2FP2, SCD5, OR11H3P, EFCAB10, CHDH, RP11-744O11.2, NR1I3, SHISA9, RP1-217P22.2, CATSPER2, CLN5, FITM2, STEEP1, RP11-386M24.5, WTIP, CCDC122, RP11-429A20.2, DNAH5, MTCO1P28, ASTN2, SRCIN1,
KLF2P4, INTU, SLC35E3, FBXO15, RP11-1J11.1, SULT1B1, WFDC1, VN1R31P, EPPIN, CHN2, RP5-905H7.6, OR4K6P, SSTR2, FSIP2, ADAMTSL3, HAMP, ZNF414, MARK2P4, RP11-810H18.1, TEX9, CCDC24, ELL2P3, PIGFP3, RP11-456A14.1, CXCL1P1,
UBTFL3, EIF5P2, CLDN25, MORC4, MLPH, RP4-724P12.2, RP11-44N17.2, PTGES3P5, RP11-428I12.1, RP11-118H4.3, MTCO2P5, OR5AL1, RP11-79M21.3, RXFP3, TMEM45A, WNT8A, AF238378.7, SPEM2, ST6GALNAC2P1, OPHN1, RP11-286N22.8, SAMD5, OR5AC2, RP11-223J15.2, NEDD4,
NUDT9, TRIM63, RP11-667M19.5, OR2AL1P, RSPH1, RP11-676F20.2, RP11-25D10.2, PATE3, GJB1, ACP3, AC008914.1, GNRHR2, RP11-561N12.8, GHR, HNRNPA1P54, CCDC144BP, TBC1D8B, OR4A18P, FAM110D, INSYN1, PLPP2, RP11-512G4.1, THAP12P4, CYP1A2, IRAK1BP1,
MTCO1P56, CFL1P8, RP11-536C10.22, FTLP3, RP11-529A4.5, PIGPP4, MARK2P15, RGR, SLC9A4, OBSCN-AS1, VSTM4, MOSPD2, PLA2G2A, AC068135.1, LCE2B, SPTLC3, OR51A4, RP5-1063M23.3, RP11-294C11.11, SEC14L6, SLC2A11, RP11-438F14.10, ZNF70, LIPF, DGKB,
CHST9, RUFY2, CHST12, SPEF2, STX19, SYTL2, RP11-126F18.2, DEFB132, SLC45A2, LYZL4, NLRP11, RP11-616K6.1, FGF5, CTA-444M12.3, CA5A, MGAT4C, C6orf141, CH17-60O17.11, IGHVII-44-2D, ATP9B, RP11-397K18.1, RP11-715G15.2, MTCO3P41, EHF, C15orf40,
RP11-787P24.4, TMEM212, ZNF483, GAS2L3, PCDHA5, CCDC34P1, RP11-480G3.1, AC098592.7, DMD, RP11-153I24.5, FGF13, GJA6P, RP11-284L19.1, C4orf36, GS1-304P7.2, RP11-712B9.5, STOML1, GGT6, OR52Y1P, RP11-1037D22.1, ACSM2A, SLC4A4, GSDMB, KLHL1, ZNF519P2,
TAS2R63P, MIOXP1, PECR, CHCHD3P2, DBX1, TMEM130, TSHZ2, KRTAP2-2, SLC38A11, RP11-400K9.2, VN1R4, AC009274.6, PCDHA4, FAM241A, MTND1P23, TMC2, PRAMEF30P, HSD11B1L, PLEKHA5, CTD-2509G16.3, AGTR2, POTEG, RP11-174C7.1, CATIP, GALR1
